# High-Grade Serous Ovarian Carcinoma

Organism: Homo sapiens
Source: Enrichr library Elsevier Pathway Collection
Set type: genes taking part in a curated pathway
Resource: http://www.transgene.ru/disease-pathways/

Genes (82):
AKT1, APAF1, BAD, BAX, BCL2, BCL2L1, BDNF, BRAF, BRCA1, BRCA2, CASP3, CASP9, CDKN1B, CREB1, CREBBP, CTNNB1, CYCS, DLL1, DLL3, DLL4, EGF, EGFR, EP300, ERBB2, ERBB3,
ERBB4, ESR1, FLT1, FLT4, FOS, FOXO1, FOXO3, GAB1, GRB2, GSK3B, HBEGF, HES1, HRAS, JAG1, JAG2, JAK1, JAK2, JUN, KDR, KRAS, LEF1, LPAR2, LPAR3, MAML1, MAML3,
MAP2K1, MAP2K2, MAP2K3, MAP2K4, MAP3K5, MAPK1, MAPK10, MAPK3, MAPK8, MAPK9, MDM2, MTOR, MYC, NCOA1, NCOA3, NOTCH3, NRG1, NTRK2, PDPK1, PIK3CA, PIK3R1, SHC1, SOS1, SRC, STAT3,
STAT5A, TCF4, TGFA, TP53, VEGFA, VEGFC, VEGFD
